Organism: Bos taurus
Source: Gene Ontology annotations
Aspect: biological process
Evidence codes: IBA biological aspect of ancestor; IEA electronic annotation; ISS sequence or structural similarity

Genes annotated directly (6):
- CEL (carboxyl ester lipase): involved in, IBA
- ASAH1 (N-acylsphingosine amidohydrolase 1): involved in, ISS; IEA
- ACER2 (alkaline ceramidase 2): involved in, IBA
- ACER3 (alkaline ceramidase 3): involved in, IEA
- ACER1 (alkaline ceramidase 1): involved in, IBA; IEA
- ASAH2 (N-acylsphingosine amidohydrolase 2): involved in, IEA

Further genes annotated to more specific terms (12):
GALC, GBA1, GBA2, GBA3, GLB1, GM2A, HEXA, HEXB, NEU1, NEU2, NEU3, NEU4

GO term: ceramide catabolic process
The chemical reactions and pathways resulting in the breakdown of ceramides, any N-acetylated sphingoid.
Identifier: GO:0046514
Synonyms: ceramide breakdown; ceramide catabolism; ceramide degradation
Parent terms: is a ceramide metabolic process; is a sphingolipid catabolic process
Child terms with annotated genes: ganglioside catabolic process (8); glycosylceramide catabolic process (4)
